Organism: Drosophila melanogaster
Source: TFLink, small- and large-scale evidence

Targets (22):
- Sarm (Sterile alpha and Armadillo motif)
- GstE12 (Glutathione S transferase E12)
- chic (chickadee)
- CG16717 (uncharacterized protein)
- Tsp47F (Tetraspanin 47F)
- CG42307 (uncharacterized protein)
- egr (eiger)
- CG9917 (uncharacterized protein)
- mrva (minerva)
- SNF4Agamma (SNF4/AMP-activated protein kinase gamma subunit)
- CG16936-RA
- mRpL52 (mitochondrial ribosomal protein L52)
- ric8a (ric8a)
- CG12107 (uncharacterized protein)
- CG8777 (uncharacterized protein)
- fry (furry)
- mus312 (mutagen-sensitive 312)
- CG32579 (uncharacterized protein)
- RpS3A (Ribosomal protein S3A)
- htl (heartless)
- CG11961 (uncharacterized protein)
- Spn42De (Serpin 42De)

Transcription factor: CC8 (uncharacterized protein)
